Cell type: Microglial cell, Brain (part 1 of 2)
Species: Mus musculus
Database: CellMarker 2.0
Cell Ontology: CL:0000129
Papers: Differentiation of transplanted bone marrow cells in the adult mouse brain. Transplantation 2001 (PMID 11455251) | Toll-like receptor 4-dependent upregulation of cytokines in a transgenic mouse model of Alzheimer's disease. Journal of neuroinflammation 2008 (PMID 18510752) | Unique transcriptome signature of mouse microglia. Glia 2013 (PMID 23832717) | Phenotyping dividing cells in mouse models of neurodegenerative basal ganglia diseases. BMC neuroscience 2013 (PMID 24090101) | Peripheral Administration of Tumor Necrosis Factor-Alpha Induces Neuroinflammation and Sickness but Not Depressive-Like Behavior in Mice. BioMed research international 2015 (PMID 26290874) | Effects of metformin on inflammation and short-term memory in streptozotocin-induced diabetic mice. Brain research 2016 (PMID 27174003) | Injury Leads to the Appearance of Cells with Characteristics of Both Microglia and Astrocytes in Mouse and Human Brain. Cerebral cortex (New York, N.Y. : 1991) 2017 (PMID 28398520) | Detecting Activated Cell Populations Using Single-Cell RNA-Seq. Neuron 2017 (PMID 29024657)
Tissue: Brain
Condition: normal

Marker genes (723):
- Aagab: experiment (PMID 33028409)
- Abca1: experiment (PMID 33028409)
- Abca9: experiment (PMID 33028409); single-cell sequencing (PMID 29545511)
- Abcb1a (ATP-binding cassette, sub-family B member 1A): experiment (PMID 33028409)
- Abcb1b: experiment (PMID 33028409)
- Abcc3: experiment (PMID 33028409)
- Abcd1 (ATP-binding cassette, sub-family D member 1): experiment (PMID 33028409)
- Abhd12: experiment (PMID 33028409)
- Abhd14b: experiment (PMID 33028409)
- Abi3: experiment (PMID 33028409); single-cell sequencing (PMID 29024657)
- Acox3: experiment (PMID 33028409)
- Acsl5: experiment (PMID 33028409)
- Ada: experiment (PMID 33028409)
- Adap2: experiment (PMID 33028409); single-cell sequencing (PMID 29545511)
- Adgrb1: reported as Bai1; experiment (PMID 33028409)
- Adgre1: reported as Emr1; experiment (PMID 33028409); single-cell sequencing (PMID 29545511)
- Adss1: experiment (PMID 33028409)
- AF251705: single-cell sequencing (PMID 29024657)
- Aga: experiment (PMID 33028409)
- Aif1 (allograft inflammatory factor 1): experiment (PMID 28398520, 30625322, 32327644, 33028409, 35136958); single-cell sequencing (PMID 29024657)
- Aim2: experiment (PMID 33028409)
- Akap10: experiment (PMID 33028409)
- Akr1b1: reported as Akr1b1; experiment (PMID 33028409)
- Aldh16a1: experiment (PMID 33028409)
- Aldh3b1: experiment (PMID 33028409)
- Alkbh3: experiment (PMID 33028409)
- Alox5: experiment (PMID 33028409)
- Amdhd2: experiment (PMID 33028409)
- Ank: experiment (PMID 34551293)
- Ankrd44: experiment (PMID 33028409)
- Ano6: experiment (PMID 33028409)
- Anxa1: experiment (PMID 33028409)
- Anxa11: experiment (PMID 33028409)
- Anxa3: experiment (PMID 33028409)
- Anxa4: experiment (PMID 33028409)
- Anxa5: experiment (PMID 33028409)
- Ap1g2: experiment (PMID 33028409)
- Ap3b1: experiment (PMID 33028409)
- Ap5b1: experiment (PMID 33028409)
- Ap5z1: experiment (PMID 33028409)
- Apaf1: experiment (PMID 33028409)
- Apbb1ip: experiment (PMID 33028409); single-cell sequencing (PMID 29545511)
- Apobec3: experiment (PMID 33028409)
- Apobr: experiment (PMID 33028409)
- Apoe: experiment (PMID 33675684, 34103079, 34551293)
- Arap3: experiment (PMID 33028409)
- Arf2: experiment (PMID 33028409)
- Arfgef2: experiment (PMID 33028409)
- Arg1: experiment (PMID 33028409)
- Arglu1: experiment (PMID 33028409)
- Arhgap17: experiment (PMID 33028409)
- Arhgap25: experiment (PMID 33028409)
- Arhgap27: experiment (PMID 33028409)
- Arhgap30: experiment (PMID 33028409)
- Arhgap4: experiment (PMID 33028409)
- Arhgap45: reported as Hmha1; experiment (PMID 33028409); single-cell sequencing (PMID 29024657)
- Arhgdib: experiment (PMID 33028409)
- Arhgef6: experiment (PMID 33028409)
- Arid3a: experiment (PMID 33028409)
- Arid4a: experiment (PMID 33028409)
- Arpc1b: experiment (PMID 33028409)
- Arpc5: experiment (PMID 33028409)
- Arpp21: review (PMID 33831349)
- Arrb1 (arrestin, beta 1): experiment (PMID 33028409)
- Arrb2: experiment (PMID 33028409)
- Arsb: experiment (PMID 33028409); single-cell sequencing (PMID 29545511)
- Arsg: experiment (PMID 33028409)
- As3mt: experiment (PMID 33028409)
- Asl: experiment (PMID 33028409)
- Asph: experiment (PMID 33028409)
- Atp13a2: experiment (PMID 33028409)
- Atp2a3: experiment (PMID 33028409)
- Atp5f1c: experiment (PMID 33028409)
- Atp7a (ATPase, copper transporting, alpha polypeptide): experiment (PMID 33028409)
- Axl: experiment (PMID 33675684)
- B2m: experiment (PMID 33028409)
- B4galnt1: experiment (PMID 33028409)
- Baz1a: experiment (PMID 33028409)
- BC100530: experiment (PMID 33028409)
- Bcat2: experiment (PMID 33028409)
- Bcl10: experiment (PMID 33028409)
- Bid: experiment (PMID 33028409)
- Bin1: experiment (PMID 33028409)
- Bin2: experiment (PMID 33028409)
- Bloc1s5: experiment (PMID 33028409)
- Blvra: experiment (PMID 33028409)
- Blvrb: experiment (PMID 33028409)
- Bmp2k: experiment (PMID 33028409); single-cell sequencing (PMID 29545511)
- Btaf1: experiment (PMID 33028409)
- Btk: experiment (PMID 33028409)
- C1qa: experiment (PMID 32221280)
- C1qb: experiment (PMID 30886411, 33028409, 35038242); single-cell sequencing (PMID 29024657, 29727663)
- C1qc: experiment (PMID 32490811, 33028409); single-cell sequencing (PMID 29024657, 29727663)
- C4b (complement C4B): experiment (PMID 34764281)
- Cacul1: experiment (PMID 33028409)
- Camp: experiment (PMID 33028409)
- Cap1: experiment (PMID 33028409)
- Capg: experiment (PMID 33028409)
- Capn1: experiment (PMID 33028409)
- Capza1: experiment (PMID 33028409)
- Card9: experiment (PMID 33028409)
- Casp1: experiment (PMID 33028409)
- Casp6: experiment (PMID 33028409)
- Casp8: experiment (PMID 33028409)
- Cast: experiment (PMID 33028409)
- Cbln1: experiment (PMID 33028409)
- Cbln2: experiment (PMID 33028409)
- Cbln4: experiment (PMID 33028409)
- Cbr2: experiment (PMID 33028409)
- Ccdc186: experiment (PMID 33028409)
- Ccdc50: experiment (PMID 33028409)
- Ccdc88b: experiment (PMID 33028409)
- Ccdc93: experiment (PMID 33028409)
- Ccl6 (C-C motif chemokine ligand 6): experiment (PMID 34551293)
- Ccr1: experiment (PMID 33028409)
- Ccr5: single-cell sequencing (PMID 29024657, 29545511)
- Cd14: single-cell sequencing (PMID 29024657)
- Cd163 (CD163 antigen): review (PMID 35222368)
- Cd180: experiment (PMID 33028409)
- Cd2ap: experiment (PMID 33028409)
- Cd37: single-cell sequencing (PMID 29024657)
- Cd38 (CD38 antigen): review (PMID 33264626)
- Cd53: single-cell sequencing (PMID 29024657)
- Cd63 (CD63 antigen): experiment (PMID 34551293)
- Cd68: experiment (PMID 32049030, 33028409, 34465358); single-cell sequencing (PMID 29024657)
- Cd9: experiment (PMID 34551293)
- Cd99l2 (CD99 antigen-like 2): experiment (PMID 33028409)
- Cep250: experiment (PMID 33028409)
- Cert1: reported as Col4a3bp; experiment (PMID 33028409)
- Chek2: experiment (PMID 33028409)
- Chil3: experiment (PMID 33028409)
- Chmp1b: reported as Chmp1b1; experiment (PMID 33028409)
- Clcn5: experiment (PMID 33028409)
- Clec10a: experiment (PMID 33028409)
- Clec7a: experiment (PMID 32049030, 34551293); review (PMID 31373067)
- Clic1: experiment (PMID 33028409)
- Cln5: experiment (PMID 33028409)
- Clta: experiment (PMID 33028409)
- Cmtm3: experiment (PMID 33028409)
- Cndp2: experiment (PMID 33028409)
- Cnn2: experiment (PMID 33028409)
- Col4a1: experiment (PMID 33028409)
- Col4a2: experiment (PMID 33028409)
- Colgalt1: experiment (PMID 33028409)
- Commd5: experiment (PMID 33028409)
- Coro1a: experiment (PMID 33028409)
- Coro2a: experiment (PMID 33028409)
- Cotl1: experiment (PMID 33028409)
- Cpq: experiment (PMID 33028409)
- Creg1: experiment (PMID 33028409)
- Crip1: experiment (PMID 33028409)
- Cryba4: experiment (PMID 33028409)
- Crybb1: experiment (PMID 33028409)
- Cryl1: experiment (PMID 33028409)
- Csf1r: experiment (PMID 31772018, 32221280, 34719691)
- Cst7: experiment (PMID 33627474, 34103079, 34551293)
- Cstb: experiment (PMID 33028409)
- Cstdc4: reported as Gm5483; experiment (PMID 33028409)
- Ctbs: experiment (PMID 33028409)
- Ctsa: experiment (PMID 33028409)
- Ctsb: experiment (PMID 33028409, 34551293); single-cell sequencing (PMID 29545511)
- Ctsc: experiment (PMID 33028409)
- Ctsd: experiment (PMID 33028409)
- Ctsf: experiment (PMID 33028409)
- Ctsh: experiment (PMID 33028409)
- Ctsl: experiment (PMID 33028409)
- Ctss: experiment (PMID 32490811, 33028409, 35038242); single-cell sequencing (PMID 29024657, 29727663)
- Ctsz: experiment (PMID 33028409)
- CX3CR: experiment (PMID 32221280)
- Cx3cr1: experiment (PMID 31772018, 32221280, 33031383, 34311763, 34719691); review (PMID 31846124)
- Cxcl10: experiment (PMID 34551293)
- Cxcr1: experiment (PMID 34598318)
- Cyb5r1 (cytochrome b5 reductase 1): experiment (PMID 33028409)
- Cyba: experiment (PMID 32490811)
- Cybb: experiment (PMID 33028409)
- Cyfip1: experiment (PMID 33028409)
- Cyrib: reported as Fam49b; experiment (PMID 33028409)
- Cyth4: experiment (PMID 33028409); single-cell sequencing (PMID 29024657, 29545511)
- D8Ertd738e: experiment (PMID 33028409)
- Dab2 (disabled 2, mitogen-responsive phosphoprotein): experiment (PMID 33028409)
- Daglb: experiment (PMID 33028409)
- Dcxr: experiment (PMID 33028409)
- Ddx31: experiment (PMID 33028409)
- Dennd4b: experiment (PMID 33028409)
- Dera: experiment (PMID 33028409)
- Dgkz: experiment (PMID 33028409)
- Dhdh: experiment (PMID 33028409)
- Diaph2: reported as Diap2; experiment (PMID 33028409)
- Dkk2: experiment (PMID 33675684)
- Dmxl1: experiment (PMID 33028409)
- Dnajc1 (DnaJ heat shock protein family (Hsp40) member C1): experiment (PMID 33028409)
- Dnajc13: experiment (PMID 33028409)
- Dnase2a: reported as Dnase2; experiment (PMID 33028409)
- Dnm2: experiment (PMID 33028409)
- Dnttip1: experiment (PMID 33028409)
- Dock2: experiment (PMID 29545511, 33028409); single-cell sequencing (PMID 29545511)
- Dock8: experiment (PMID 33028409); single-cell sequencing (PMID 29545511)
- Dok1 (docking protein 1): experiment (PMID 33028409)
- Dpp7: experiment (PMID 33028409)
- Dtx3l: experiment (PMID 33028409)
- Ecscr: experiment (PMID 31325960)
- Efr3a: experiment (PMID 33028409)
- Ehbp1l1: experiment (PMID 33028409)
- Ehd4: experiment (PMID 33028409)
- Elmo1: experiment (PMID 33028409)
- Eml3: experiment (PMID 33028409)
- Engase: experiment (PMID 33028409)
- Eno3: experiment (PMID 33028409)
- Enpp4 (ectonucleotide pyrophosphatase/phosphodiesterase 4): experiment (PMID 33028409)
- Entpd1: experiment (PMID 33028409); single-cell sequencing (PMID 29545511)
- Epdr1: experiment (PMID 33028409)
- Epx (eosinophil peroxidase): experiment (PMID 33028409)
- Erap1: experiment (PMID 33028409)
- Esyt1: experiment (PMID 33028409)
- Evl: experiment (PMID 33028409)
- F11r: experiment (PMID 30764877, 33028409)
- F13a1: experiment (PMID 33028409)
- Fabp5: experiment (PMID 30471926)
- Fam76b: experiment (PMID 33028409)
- Fcer1g (Fc receptor, IgE, high affinity I, gamma polypeptide): experiment (PMID 33057193); single-cell sequencing (PMID 29024657)
- Fcgr1: experiment (PMID 33028409)
- Fcgr2b: reported as CD32, Fcgr2; experiment (PMID 33028409); review (PMID 35222368)
- Fcgr3: single-cell sequencing (PMID 29024657)
- Fcgrt: experiment (PMID 33028409)
- Fcrl2: review (PMID 31373067)
- Fermt3: experiment (PMID 33028409)
- Fes: experiment (PMID 33028409)
- Fgd2: experiment (PMID 33028409)
- Fhl3: experiment (PMID 33028409)
- Fhod1 (formin homology 2 domain containing 1): experiment (PMID 33028409)
- Flcn: experiment (PMID 33028409)
- Fli1: experiment (PMID 33028409); single-cell sequencing (PMID 29545511)
- Fmnl1: experiment (PMID 33028409)
- Fmnl3 (formin-like 3): experiment (PMID 33028409)
- Fuca1: experiment (PMID 33028409)
- Fyb1 (FYN binding protein 1): experiment (PMID 33028409); single-cell sequencing (PMID 29545511)
- Galk2: experiment (PMID 33028409)
- Galm: experiment (PMID 33028409)
- Galns: experiment (PMID 33028409)
- Galt: experiment (PMID 33028409)
- Ganc (glucosidase, alpha; neutral C): experiment (PMID 33028409)
- Gbp4: experiment (PMID 33028409)
- Gbp7: experiment (PMID 33028409)
- Gbp9: experiment (PMID 33028409)
- Gda: experiment (PMID 33028409)
- Gdpgp1: experiment (PMID 33028409)
- Ggh: experiment (PMID 33028409)
- Git2: experiment (PMID 33028409)
- Gla: experiment (PMID 33028409)
- Glb1l: experiment (PMID 33028409)
- Gls: experiment (PMID 33028409)
- Gmfg (glia maturation factor, gamma): experiment (PMID 33028409)
- Gmip: experiment (PMID 33028409)
- Gmpr: experiment (PMID 33028409)
- Gnpda1: experiment (PMID 33028409)
- Gns: experiment (PMID 33028409)
- Golm1: experiment (PMID 33028409)
- Gpnmb: experiment (PMID 33028409, 33675684)
- Gpr34: experiment (PMID 30764877); single-cell sequencing (PMID 29024657)
- Gpsm3: experiment (PMID 33028409)
- Gpx1: experiment (PMID 33028409)
- Grn (granulin): experiment (PMID 33028409)
- Gsdmd: reported as Gsdmdc1; experiment (PMID 33028409)
- Gusb: experiment (PMID 33028409)
- Gvin1: experiment (PMID 33028409)
- H2: review (PMID 33264626)
- H2-D1: experiment (PMID 33028409)
- H2-K1: experiment (PMID 33028409)
- H6pd: experiment (PMID 33028409)
- Hck: experiment (PMID 33028409)
- Hcls1: experiment (PMID 33028409)
- Heatr5a: experiment (PMID 33028409)
- Hexa: experiment (PMID 33028409)
- Hexb (hexosaminidase B): experiment (PMID 30679343, 31420975, 33028409, 33854507, 34598318); single-cell sequencing (PMID 29024657, 29545511)
- Hfe: experiment (PMID 33028409)
- Hgsnat: experiment (PMID 33028409)
- Hk2: experiment (PMID 33028409)
- Hk3: experiment (PMID 33028409)
- HLA-DR: experiment (PMID 33527991); review (PMID 34425874)
- Hltf: experiment (PMID 33028409)
- Hmga1: experiment (PMID 33028409)
- Hmox1: experiment (PMID 33028409)
- Hpgd: experiment (PMID 33028409); single-cell sequencing (PMID 29024657)
- Hpgds: experiment (PMID 33028409); single-cell sequencing (PMID 29024657, 29545511)
- Hprt1 (hypoxanthine phosphoribosyltransferase 1): reported as Hprt1; experiment (PMID 33028409)
- Hs1bp3: experiment (PMID 33028409)
- Htatip2: experiment (PMID 33028409)
- Hvcn1: experiment (PMID 33028409)
- Ib1a: experiment (PMID 35136958)
- IBA-1: experiment (PMID 32069773)
- Iba-1: experiment (PMID 34836962)
- Iba-2: experiment (PMID 32802194)
- Iba1: experiment (PMID 35389112)
- IbaI: experiment (PMID 35137157)
- Ids: experiment (PMID 33028409)
- Idua: experiment (PMID 33028409)
- Ifi204: experiment (PMID 33028409)
- Ifi207: reported as AI607873; experiment (PMID 33028409)
- Ifi211: reported as Ifi205b; experiment (PMID 33028409)
- Ifi30: experiment (PMID 33028409)
- Ifi35: experiment (PMID 33028409)
- Ifitm3: experiment (PMID 33675684)
- Igf2bp3 (insulin-like growth factor 2 mRNA binding protein 3): experiment (PMID 33028409)
- Ighg2b: experiment (PMID 33028409)
- Igtp: experiment (PMID 33028409)
- Ikzf1: single-cell sequencing (PMID 29545511)
- Il16: experiment (PMID 33028409)
- Il1b (interleukin 1 beta): experiment (PMID 33675684)
- Il6: experiment (PMID 33068318)
- Il6ra: single-cell sequencing (PMID 29024657)
- Inpp4b: experiment (PMID 33028409)
- Inpp5d: experiment (PMID 33028409); single-cell sequencing (PMID 29024657, 29545511)
- Ints6l (integrator complex subunit 6 like): reported as Ddx26b; experiment (PMID 33028409)
- Ionized calcium-binding adapter molecule 1: experiment (PMID 11455251)
- Irag2: reported as Lrmp; experiment (PMID 33028409)
- Irak4: experiment (PMID 33028409)
- Irf5: experiment (PMID 33028409)
- Irf8: experiment (PMID 34459315)
- Irgm1: experiment (PMID 33028409)
- Isg15: experiment (PMID 33028409, 33675684)
- Isoc2b: experiment (PMID 33028409)
- Isyna1: experiment (PMID 33028409)
- Itga6: experiment (PMID 33028409)
- Itgam: experiment (PMID 34719691)
- Itgax: experiment (PMID 32049030, 33028409, 33675684)
- Itgb2: experiment (PMID 33028409)
- Itgb3: experiment (PMID 33028409)
- Itgb5: single-cell sequencing (PMID 29545511)
- Itpr3: experiment (PMID 33028409)
- Itsn2: experiment (PMID 33028409)
- Jak3: experiment (PMID 33028409)
- Jam2: experiment (PMID 31325960)
- Kcnab1: experiment (PMID 33028409)
- Kcnd1: experiment (PMID 31325960)
- Kctd12 (potassium channel tetramerisation domain containing 12): experiment (PMID 33028409)
- Kctd12b: experiment (PMID 33028409)
- Khk: experiment (PMID 33028409)
- Kif15: experiment (PMID 33028409)
- Krt33a: experiment (PMID 33028409)
- Lacc1: experiment (PMID 33028409)
- Lactb2: experiment (PMID 33028409)
- Lair1 (leukocyte-associated Ig-like receptor 1): single-cell sequencing (PMID 29024657)
- Lamp2: experiment (PMID 33028409)
- Laptm5: single-cell sequencing (PMID 29024657)
- Lcn2: experiment (PMID 33028409)
- Lcp1: experiment (PMID 33028409)
- Lcp2: experiment (PMID 33028409); single-cell sequencing (PMID 29545511)
- Lgals1: experiment (PMID 33028409)
- Lgals3: experiment (PMID 33028409)
- Lgals3bp: experiment (PMID 33028409)
- Lgals8: experiment (PMID 33028409)
- Lgals9: experiment (PMID 33028409)
- Lgmn: experiment (PMID 33028409); single-cell sequencing (PMID 29545511)
- Limd2: experiment (PMID 33028409)
- Lipa: experiment (PMID 33028409)
